PMC4742856-srep20328-s7.xls-Sheet2-ZF Converted To Human CREBZF
Homo sapiens, Enrichr library Rummagene transcription factors

Study: PMC4742856
Set type: gene sets mined from supplementary tables of open-access papers
Resource: https://rummagene.com/

Genes (417):
ABCC1, ABCC4, ABCD4, ABHD4, ACE2, ADGRG4, AEBP2, ALDH3B2, ALG1, ALG1L2, ANKRD9, ANKZF1, APAF1, APOLD1, ARG2, ARHGAP27, ARID5B, ASIP, ATF3, ATF6B, ATG16L2, ATPAF2, AXIN2, BACH1, BAHD1,
BCL2, BCL3, BICD1, BIRC8, BMPER, BRWD3, CACYBP, CARS2, CAV2, CCDC15, CCKBR, CCL19, CCN1, CDH12, CDK9, CDKN2D, CEBPB, CEBPD, CHCHD7, CHD3, CINP, CLCF1, CLCN5, CNGB3, CNOT7,
CNPY2, CNR2, COL13A1, COL7A1, COX5B, CP, CPA2, CPN1, CPSF4, CPT1B, CRELD2, CRISP3, CS, CYP24A1, CYP26A1, CYP2R1, DACT2, DACT3, DCAF5, DCP1A, DCPS, DDB2, DDX21, DHX34, DNAI1,
DNAJA1, DNAJA4, DNAJC22, DNAJC3, DNAJC5B, DPEP1, DSG2, DUSP10, DYNLL1, EDC4, EGFR, EGLN3, EGR4, EIF2AK3, ELF3, ENC1, EPS8L1, ERCC6, ERGIC1, ERICH1, ETNK2, ETS2, FABP6, FAM117B, FASN,
FASTKD3, FBXL15, FBXO10, FDX2, FHOD1, FIGN, FKBP5, FNIP1, FOS, FOSL2, FRRS1, GABPA, GAS2L3, GCLM, GFRAL, GLDC, GLI1, GPA33, GPAM, GPAT4, GPBAR1, GPR35, GPR84, GRHL3, GRPR,
GTPBP10, GUCY2C, HAAO, HAUS7, HBP1, HEATR5B, HEBP2, HELB, HEPHL1, HERC4, HEXD, HINT3, HIVEP1, HSD17B7, HSF2, HSH2D, HSPE1, HYDIN, IFRD1, IGSF3, IKZF2, IL1B, IL6ST, IMPG2, ING3,
INPP5D, INSYN2A, IRGC, IRS4, ITGB4, JDP2, JOSD1, JTB, JUND, KBTBD3, KCNQ1, KCNS1, KIF17, LAMA3, LANCL1, LARGE1, LATS1, LDLR, LEPROT, LETM2, LIPG, LONRF1, LOXL2, LOXL4, LPIN1,
LRRC34, LRRC40, LRRC41, LRTM1, LSM10, LSM11, LYVE1, MAFF, MAL, MANF, MARVELD1, MBD5, MC1R, MCM5, MED15, MEF2A, MEPCE, METTL5, MINDY2, MKNK1, MLH3, MMP9, MRPL54, MRS2, MSMP,
MYADML2, MYH7B, NAGPA, NANS, NEDD9, NES, NIPA2, NISCH, NOL12, NOX1, NPAS2, NPC1, NPLOC4, NR1D1, NR1I2, NR4A1, NRF1, NUDT1, NUDT13, NWD1, NXPH4, ODC1, OGA, OGFR, OIP5,
OLAH, OS9, OTUD3, P2RY12, P3H2, PANX2, PAQR4, PCK1, PDE6H, PDE8A, PDIA4, PDK2, PER2, PER3, PFKFB3, PI4K2A, PIH1D1, PIK3R6, PIP4K2C, PIPOX, PIR, PLA2G3, PLCG2, PLCXD2, PLEK2,
PLEKHF1, PLEKHM1, PNPLA3, POLR3K, POR, PRDM10, PRDX1, PRELID3B, PRPF4, PRRC1, PTPN6, PUS7, PXYLP1, RABL3, RAC1, RAD54L2, RALGPS2, RASL10A, RASSF8, RBM12B, RBM15, RBM22, RBM6, RBMX, RCVRN,
RFESD, RFWD3, RGS13, RGS2, RGS9BP, RHPN2, RHPN2P1, RIOK3, RIPK4, RNF213, RNF25, RP1L1, RTEL1, S100A11, SACK1G, SAFB, SALL4, SAMD11, SAMHD1, SBNO2, SCD, SCLY, SDF2L1, SEC16B, SELENOI,
SEMA6D, SERAC1, SERP1, SESN2, SETD7, SGK1, SH2D5, SHOX2, SIK1, SLC12A8, SLC13A2, SLC16A13, SLC16A7, SLC1A5, SLC23A2, SLC25A28, SLC25A33, SLC25A43, SLC26A5, SLC27A6, SLC35D2, SLC37A3, SLC45A4, SLC66A1, SLC6A20,
SLC7A1, SLC7A8, SLC7A9, SLC9A2, SLCO2A1, SMAD9, SMARCA1, SMYD4, SOAT1, SORBS3, SOS2, SP4, SP9, SPIN4, SPINK4, SPRED3, SQSTM1, SREBF1, ST7L, STEAP3, STK10, STN1, STYK1, SULT6B1, SUN2,
SYNPO2, TAB2, TAF1C, TAF4, TBC1D17, TBX1, TCHP, TECTA, TESK1, TFAP4, THBS1, TICAM1, TIMM44, TLCD2, TMEM141, TMEM179, TMEM185A, TPMT, TRAF6, TRAM1, TRIB3, TRIM29, TSLIG3B, TSPAN17, TSPO,
TTC17, TUBGCP6, TXNDC16, UBAC2, UBAP1, UBC, UBE2Q2, UBTF, UCP1, USP20, USP39, USP44, UTP15, VAX2, VDAC3, VPS54, VSIG10, WDR43, WDR76, WDR93, WDTC1, WNK4, XIAP, XPC, XPO6,
YRDC, ZBTB22, ZBTB7B, ZC3H8, ZCCHC9, ZFP36, ZFYVE26, ZMAT1, ZMYND8, ZNF526, ZNF532, ZNF574, ZNF692, ZNF703, ZNF804A, ZSWIM6, ZUP1
